Disease: Cardiomyopathy, Alcoholic
Species: Homo sapiens
Database: DisGeNET, all sources
UMLS: C0007192
Class: Disease or Syndrome

Score 0.3 or more (1):
AGT

Score 0.1 to 0.3 (4):
SLC25A4, NOS1, PPARG, RXRA

Score below 0.1, mostly text-mined (25):
- ALDH2 (aldehyde dehydrogenase 2 family member)
- ACE (angiotensin I converting enzyme)
- MAPK3 (mitogen-activated protein kinase 3)
- ATP6AP2 (ATPase H+ transporting accessory protein 2)
- APC (APC regulator of Wnt signaling pathway)
- RHOA (ras homolog family member A)
- CRK (CRK proto-oncogene, adaptor protein)
- MAPK14 (mitogen-activated protein kinase 14)
- CYBB (cytochrome b-245 beta chain)
- CYP2E1 (cytochrome P450 family 2 subfamily E member 1)
- GAPDH (glyceraldehyde-3-phosphate dehydrogenase)
- HSPA5 (heat shock protein family A (Hsp70) member 5)
- MAPK1 (mitogen-activated protein kinase 1)
- REN (renin)
- TTN (titin)
- AIMP2 (aminoacyl tRNA synthetase complex interacting multifunctional protein 2)
- GRAP2 (GRB2 related adaptor protein 2)
- ROCK2 (Rho associated coiled-coil containing protein kinase 2)
- AHSA1 (activator of HSP90 ATPase activity 1)
- RNF19A (ring finger protein 19A, RBR E3 ubiquitin protein ligase)
- POLDIP2 (DNA polymerase delta interacting protein 2)
- RHOD (ras homolog family member D)
- NOX4 (NADPH oxidase 4)
- MIR186 (microRNA 186)
- MIR488 (microRNA 488)
